WWP1 (WW domain containing E3 ubiquitin protein ligase 1)
Homo sapiens, TFLink, small-scale evidence

Targets (3):
- ERBB4 (erb-b2 receptor tyrosine kinase 4): inferred by curator [TRRUST]; PMID 29087512, 19561640
- SPART (spartin): inferred by curator [TRRUST]; PMID 19307600, 29087512
- TGFBR1 (transforming growth factor beta receptor 1): inferred by curator [TRRUST]; PMID 15221015, 29087512
